Organism: Homo sapiens
Source: miEAA, miRTarBase mature

microRNAs (51):
- hsa-miR-10b-5p
- hsa-miR-148b-3p
- hsa-miR-214-5p
- hsa-miR-218-5p
- hsa-miR-223-5p
- hsa-miR-3065-5p
- hsa-miR-31-3p
- hsa-miR-3121-3p
- hsa-miR-3973
- hsa-miR-4728-3p
- hsa-miR-4789-5p
- hsa-miR-495-3p
- hsa-miR-548a-5p
- hsa-miR-548aa
- hsa-miR-548ab
- hsa-miR-548ac
- hsa-miR-548ad-5p
- hsa-miR-548ae-5p
- hsa-miR-548ak
- hsa-miR-548am-5p
- hsa-miR-548ap-3p
- hsa-miR-548ap-5p
- hsa-miR-548aq-5p
- hsa-miR-548ar-5p
- hsa-miR-548as-5p
- hsa-miR-548au-5p
- hsa-miR-548ay-5p
- hsa-miR-548b-5p
- hsa-miR-548bb-3p
- hsa-miR-548bb-5p
- hsa-miR-548c-5p
- hsa-miR-548d-3p
- hsa-miR-548d-5p
- hsa-miR-548h-3p
- hsa-miR-548h-5p
- hsa-miR-548i
- hsa-miR-548j-5p
- hsa-miR-548o-5p
- hsa-miR-548t-3p
- hsa-miR-548w
- hsa-miR-548y
- hsa-miR-548z
- hsa-miR-559
- hsa-miR-5688
- hsa-miR-574-5p
- hsa-miR-6514-3p
- hsa-miR-675-3p
- hsa-miR-6768-5p
- hsa-miR-6811-3p
- hsa-miR-6867-5p
- hsa-miR-8075

microRNA set: INHBA
